Organism: Schizosaccharomyces pombe
Source: Gene Ontology annotations
Aspect: biological process
Evidence codes: EXP inferred from experiment; IBA biological aspect of ancestor; IDA direct assay; IEA electronic annotation

Genes annotated directly (10):
- ago1 (argonaute): involved in, IBA
- caf1 (CCR4-NOT core DEDD family RNase subunit Caf1): involved in, EXP PMID:37279920
- cwf10 (GTPase Cwf10): involved in, EXP PMID:32415063
- mmi1 (YTH family RNA-binding protein Mmi1): involved in, EXP PMID:32415063
- mot2 (CCR4-Not complex subunit Mot2): involved in, EXP PMID:37279920
- pir2 (C2H2-type zinc finger domain-containing protein): involved in, EXP PMID:32415063; IBA; IEA
- red1 (protein Red1): involved in, EXP PMID:32415063
- rrp6 (exosome 3'-5' exoribonuclease subunit Rrp6): involved in, EXP PMID:32415063
- sum3 (translation initiation RNA helicase Sum3): involved in, IDA PMID:12034844
- thi1 (DNA-binding transcription factor Thi1): involved in, IDA PMID:12034844

Genes annotated directly: involved in, IEA (5):
rpb2, rdp1, arb1, dcr1, snd1

Further genes annotated to more specific terms (30):
chp1 tri1 cid14 cid12 cul4 rik1 rbx1 ers1 sgf73 raf2 stc1 aes1 arb2 seb1 raf1 dsh1 prp10 lid2 clr4 nrl1 tas3 chp2 php5 cdc20 php3
hen1 hrr1 erh1 swi6 prp39

GO term: regulatory ncRNA-mediated gene silencing
A process in which an regulatory non-coding RNA molecule reduces expression of target genes. This can occur pre-transcriptionally by assembly of heterochromatin and prevention of transcription or co- or post-transcriptionally by targeting RNAs for degradation or by interfering with splicing or translation. This process starts once the inhibitory RNA molecule has been transcribed, and includes processing of the RNA such as cleavage, modifications, transport from the nucleus to the cytoplasm, loading onto the RISC complex, and the effect on transcription or translation.
Identifier: GO:0031047
Synonyms: RNA-dependent gene silencing
Parent terms: is a negative regulation of gene expression
Child terms with annotated genes: regulatory ncRNA-mediated heterochromatin formation (32); co-transcriptional gene silencing by RNA interference machinery (5); regulatory ncRNA processing (10)
